Organism: Bos taurus
Source: Gene Ontology annotations
Aspect: cellular component
Evidence codes: IBA biological aspect of ancestor; IEA electronic annotation

Genes annotated directly (2):
- TAF9 (TATA-box binding protein associated factor 9): part of, IBA; IEA
- TAF5L (TATA-box binding protein associated factor 5 like): part of, IBA

Genes annotated directly: part of, IEA (6):
TAF5, TADA3, TAF7, TAF4, TAF6, KAT2A

GO term: transcription factor TFTC complex
A protein complex that does not contain either a TATA-binding protein (TBP) or a TBP-like factor, but is composed of several TAFIIs and other proteins, including a histone acetyltransferase. This complex is able to nucleate transcription initiation by RNA polymerase II, can mediate transcriptional activation, and has histone acetyltransferase activity.
Identifier: GO:0033276
Parent terms: is a SAGA-type complex; is a RNA polymerase II transcription regulator complex; part of RNA polymerase II, holoenzyme
